Organism: Homo sapiens
Source: Enrichr library DisGeNET
Set type: genes associated with a disease
Resource: https://www.disgenet.org

Genes (16):
AIF1, CARD9, CCR5, CD40LG, CSF2, DNAH8, IFNL3, IL10, LAMC2, PLAAT4, PLAT, RIGI, ROBO3, SLC9B1, TLR8, TNF

Gene list: Meningoencephalitis
